# peroxisome biogenesis disorder 4A

Organism: Rattus norvegicus
Source: Alliance of Genome Resources disease annotations
Evidence codes: IEA electronic annotation

A Zellweger syndrome that has material basis in homozygous or compound heterozygous mutation in the PEX6 gene on chromosome 6p21.1.

Associated genes (1):
- Pex6 (peroxisomal biogenesis factor 6): implicated via orthology, IEA based on PEX6 (Hsa)

Identifier: DOID:0080479
Synonyms: PBD4A; PEROXISOME BIOGENESIS DISORDER 4A (ZELLWEGER); peroxisome biogenesis disorder, complementation group 4
Parent terms: is a peroxisomal biogenesis disorder; is a Zellweger syndrome
